Set: negative regulation of proteasomal ubiquitin-dependent protein catabolic process
Species: Homo sapiens
Database: Harmonizome dataset GO Biological Process Annotations
Description: Any process that stops, prevents, or reduces the frequency, rate or extent of the breakdown of a protein or peptide by hydrolysis of its peptide bonds, initiated by the covalent attachment of ubiquitin, and mediated by the proteasome. (Gene Ontology, GO_0032435)
Link: http://amigo.geneontology.org/amigo/term/GO:0032435
Set type: biological process
Association: gene-biological process associations from curated gene annotations
Measurement: association by literature curation

Genes (57):
- ANAPC1 (anaphase promoting complex subunit 1)
- ANAPC10 (anaphase promoting complex subunit 10)
- ANAPC11 (anaphase promoting complex subunit 11)
- ANAPC2 (anaphase promoting complex subunit 2)
- ANAPC4 (anaphase promoting complex subunit 4)
- ANAPC5 (anaphase promoting complex subunit 5)
- ANAPC7 (anaphase promoting complex subunit 7)
- APC (APC regulator of Wnt signaling pathway)
- ATM (ATM serine/threonine kinase)
- ATRAID (all-trans retinoic acid induced differentiation factor)
- BAG5 (BAG cochaperone 5)
- BAG6 (BAG cochaperone 6)
- BUB1 (BUB1 mitotic checkpoint serine/threonine kinase)
- BUB1B (BUB1 mitotic checkpoint serine/threonine kinase B)
- BUB3 (BUB3 mitotic checkpoint protein)
- CCAR2 (cell cycle and apoptosis regulator 2)
- CDC16 (cell division cycle 16)
- CDC20 (cell division cycle 20)
- CDC23 (cell division cycle 23)
- CDC26 (cell division cycle 26)
- CDC27 (cell division cycle 27)
- CENPF (centromere protein F)
- CSNK2A1 (casein kinase 2 alpha 1)
- CSNK2A2 (casein kinase 2 alpha 2)
- DAB2IP (DAB2 interacting protein)
- FBXO5 (F-box protein 5)
- FHIT (fragile histidine triad diadenosine triphosphatase)
- GIPC1 (GIPC PDZ domain containing family member 1)
- HFE (homeostatic iron regulator)
- HSP90AB1 (heat shock protein 90 alpha family class B member 1)
- KLHL22 (kelch like family member 22)
- MAD1L1 (mitotic arrest deficient 1 like 1)
- MAD2L1 (mitotic arrest deficient 2 like 1)
- MAD2L2 (mitotic arrest deficient 2 like 2)
- N4BP1 (NEDD4 binding protein 1)
- NELL1 (neural EGFL like 1)
- PARK7 (Parkinsonism associated deglycase)
- PBK (PDZ binding kinase)
- PLK1 (polo like kinase 1)
- PSMG2 (proteasome assembly chaperone 2)
- SENP1 (SUMO specific peptidase 1)
- SHH (sonic hedgehog signaling molecule)
- STIL (STIL centriolar assembly protein)
- SVIP (small VCP interacting protein)
- TAF9 (TATA-box binding protein associated factor 9)
- TEX14 (testis expressed 14, intercellular bridge forming factor)
- TLK2 (tousled like kinase 2)
- TPR (translocated promoter region, nuclear basket protein)
- TTK (TTK protein kinase)
- UBE2C (ubiquitin conjugating enzyme E2 C)
- UBE2D1 (ubiquitin conjugating enzyme E2 D1)
- UBE2E1 (ubiquitin conjugating enzyme E2 E1)
- UBXN1 (UBX domain protein 1)
- USP14 (ubiquitin specific peptidase 14)
- USP44 (ubiquitin specific peptidase 44)
- WAC (WW domain containing adaptor with coiled-coil)
- ZNF207 (zinc finger protein 207)
